ETHOXYQUIN
Homo sapiens, Probes & Drugs

Targets (19):
- ALDH1A1 (aldehyde dehydrogenase 1 family member A1): biochemical pActivity 4.55
- ALOX12 (arachidonate 12-lipoxygenase, 12S type): biochemical pActivity 4.9
- ALOX15 (arachidonate 15-lipoxygenase): biochemical pActivity 4.75
- CYP1A2 (cytochrome P450 family 1 subfamily A member 2): biochemical pActivity 5.3
- CYP2C19 (cytochrome P450 family 2 subfamily C member 19): biochemical pActivity 7.3
- CYP2C9 (cytochrome P450 family 2 subfamily C member 9): biochemical pActivity 5.7
- CYP2D6 (cytochrome P450 family 2 subfamily D member 6 (gene/pseudogene)): biochemical pActivity 5.6
- CYP3A4 (cytochrome P450 family 3 subfamily A member 4): biochemical pActivity 4.9
- FBXO3 (F-box protein 3): biochemical pActivity 4.75
- FFP: biochemical pActivity 4.3
- HIF1A (hypoxia inducible factor 1 subunit alpha): biochemical pActivity 5.9
- HPGD (15-hydroxyprostaglandin dehydrogenase): biochemical pActivity 4.85
- HSD17B10 (hydroxysteroid 17-beta dehydrogenase 10): biochemical pActivity 4.75
- KDM4E (lysine demethylase 4E): biochemical pActivity 4.75
- KMT2A (lysine methyltransferase 2A): biochemical pActivity 5.45
- LMNA (lamin A/C): biochemical pActivity 5.45
- MEN1 (menin 1): biochemical pActivity 5.45
- RORC (RAR related orphan receptor C): biochemical pActivity 5.2
- TGR: biochemical pActivity 4.05
